Organism: Homo sapiens
Source: ChEA3, Enrichr query co-occurrence library
Content: the 300 genes that most often appear with the factor in gene lists submitted for enrichment analysis

Co-occurring genes (298):
BHLHE40, AURKB, HOOK2, GDF15, PDPK1, NCOA3, ATF3, PTP4A3, FOS, TINAGL1, BCL6, CDKN1A, CEBPB, PLPPR3, VSIG2, IRF7, DDIT4, GADD45B, JUND, LRIG1, RARA, JUNB, EGR1, EGR2, JUN,
PPP1R15A, FANCA, CD79B, BBC3, MYC, BCL3, CXCL10, DDIT3, IRF4, FOSB, CHAC1, CACNA1A, PKN1, CELSR1, KLF2, FOSL1, TCF7L1, MELTF, E2F2, POU2F2, HMOX1, SLC7A5, VEGFA, PAX5, NAPSA,
IRF8, HIC1, VDR, MYBL2, CCN2, EFNA2, ASNS, NPPC, KLF4, MKI67, CD74, DDR2, CHEK2, EGR3, PRDM1, FADS1, NR4A1, CD79A, DLEC1, NR5A1, ARID3A, PXDN, KLF5, ITM2C, ANGPTL4,
IER3, HSPB1, ABCB1, RRM2, RGS18, FOXM1, BCL11A, UHRF1, SPIB, ISYNA1, CHD6, EBF1, SLC16A3, NFATC1, CSTB, LONP1, COLEC11, NR4A2, MRTFA, ETS1, IRF5, SOCS3, FSCN1, GC, NFIL3,
ID3, IFI30, ATP2A3, PYCR1, HMGA1, CCND3, BTG2, FOSL2, APOE, FGFR1, TOP2A, MEF2C, ADA, LOXL2, BHLHE41, PLK1, DERL3, TXNIP, VPREB3, TGIF1, CREB3L1, TRIB3, KCNH4, SMIM29, PHGDH,
REXO2, NR1D1, MAFF, AHNAK, FN1, PGF, CD44, PTPRCAP, RELB, ESR1, HECA, TGFB1, PRNP, LMNA, CDKN3, ITGB2, RARG, TFEB, LMO2, MMP25, H2AX, TNFRSF13C, GPNMB, SPNS1, TSC22D3,
ASS1, CPA4, CXXC1, POU2AF1, TCF7L2, SLC7A8, BACH2, RUNX3, ADM, PLCG2, CD40, BUB1B, HOOK1, CD22, MYB, TK1, BIRC5, MXD3, IL21R, STAT1, FZD9, KLF6, RFX2, BLNK, BCL2L1,
RHBDF2, ID1, E2F1, BHLHA15, ZFP36, FCHO1, TNFAIP3, SPHK1, SOAT2, C3, PSAT1, SLCO4A1, CPNE5, SERPINB8, POLR1B, FOXC2, ICAM1, PTGS2, CD83, ATF5, IRF1, ID2, NEURL1, ISG20, MEF2D,
PRKCB, SPI1, DUSP2, PPARG, SLC1A5, CD19, NUPR1, TRPM2, CCL5, H1-2, LGALS3, DMAP1, CEBPD, SNAI3, GFI1, STAT4, RAD51, MTHFD2, CEBPA, SGK1, S100A9, STC2, RUNX1, EPHX1, NOTCH1,
THY1, DPYSL2, COL1A1, NFKBIA, PRKCD, KCNAB2, POLR1G, PLXNB2, SH2B2, CDK6, SERPINH1, CITED2, NDRG1, CIITA, CACNA1H, HSPA1A, ELF3, SELPLG, NCOR2, MAFB, PRKCSH, NR4A3, SLC6A9, SIX5, IRS2,
LGALS12, UPP1, DOK3, DUSP12, TLR9, RASGRP2, THBS1, IKZF1, GATD3, TESC, HHAT, SLPI, SYTL1, MLXIPL, MLF2, TNNI3, HOOK3, ASF1B, RORA, LGALS1, NFKB2, RGS3, KRT7, SGK3, ETF1,
ITGAL, ADAM8, CDH23, PLAGL1, GLI1, TOX4, SEMA6B, STAT5A, CD37, EPS8L2, CXCR4, KCNH2, FCRLA, FOXP1, ANK1, XBP1P1, ALDOC, JDP2, KHSRP, CCNB1, SOCS1, LTB, ARHGAP22

Transcription factor: MEF2B (myocyte enhancer factor 2B)
